phenylalanine-tRNA ligase activity
Saccharomyces cerevisiae S288C, Gene Ontology annotations

Catalysis of the reaction: ATP + L-phenylalanine + tRNA(Phe) = AMP + diphosphate + L-phenylalanyl-tRNA(Phe).

Identifier: GO:0004826
Synonyms: phenylalanyl-tRNA synthetase activity
Parent terms: is a aminoacyl-tRNA ligase activity
Aspect: molecular function
Evidence codes: IBA biological aspect of ancestor; IDA direct assay; IEA electronic annotation; IMP mutant phenotype

Genes annotated directly (3):
- FRS1 (phenylalanine--tRNA ligase subunit beta): contributes to, IDA PMID:16162501; IDA PMID:166841; IBA | enables, IEA
- FRS2 (phenylalanine--tRNA ligase subunit alpha): contributes to, IDA PMID:16162501; IDA PMID:166841 | enables, IEA
- MSF1 (phenylalanine--tRNA ligase): enables, IDA PMID:16162501; IDA PMID:1924298; IMP PMID:3029120; IEA; 1 more

Complexes and other annotated entities (1):
- Phenylalanyl-tRNA synthetase complex: enables, IDA PMID:1924298
